# negative regulation of non-motile cilium assembly

Organism: Mus musculus
Source: Gene Ontology annotations
Aspect: biological process
Evidence codes: IDA direct assay; IGI genetic interaction; IMP mutant phenotype; ISO sequence orthology

Any process that stops, prevents or reduces the frequency, rate or extent of non-motile cilium assembly.

Genes annotated directly (2):
- Dnm2 (dynamin 2): involved in, ISO
- Mak (male germ cell-associated kinase): acts upstream of or within, IMP (negatively regulates non-motile cilium assembly) PMID:21148103; IDA (negatively regulates non-motile cilium assembly) PMID:21148103; IGI with Rp1 (occurs in fibroblast) PMID:21148103

Identifier: GO:1902856
Parent terms: is a negative regulation of cilium assembly; is a regulation of non-motile cilium assembly
Regulates: negatively regulates non-motile cilium assembly
